positive regulation of toll-like receptor 8 signaling pathway
Gallus gallus, Gene Ontology annotations

Any process that activates or increases the frequency, rate, or extent of toll-like receptor 8 signaling pathway.

Identifier: GO:0034161
Synonyms: positive regulation of TLR8 signaling pathway; positive regulation of toll-like receptor 8 signalling pathway
Parent terms: is a regulation of toll-like receptor 8 signaling pathway; is a positive regulation of pattern recognition receptor signaling pathway; is a positive regulation of intracellular signal transduction
Regulates: positively regulates toll-like receptor 8 signaling pathway
Aspect: biological process
Evidence codes: IEA electronic annotation

Genes annotated directly (2):
- SLC15A4 (solute carrier family 15 member 4): involved in, IEA
- TASL (TLR adaptor interacting with endolysosomal SLC15A4): involved in, IEA
